Disease: Perrault syndrome 6
Species: Caenorhabditis elegans
Database: Alliance of Genome Resources disease annotations
Description: A Perrault syndrome that is characterized by sensorineural deafness in both males and females, with females also presenting with ovarian dysgenesis resulting in amenorrhea and infertility and that has material basis in homozygous mutation in the ERAL1 gene on chromosome 17q11.
Identifier: DOID:0080256
Synonyms: PRLTS6
Parent terms: is a Perrault syndrome
Evidence codes: IEA electronic annotation

Associated genes (1):
- eral-1 (GTPase Era, mitochondrial): implicated via orthology, IEA based on ERAL1 (Hsa)
